myoblast differentiation
Homo sapiens, Gene Ontology annotations

The process in which a relatively unspecialized cell acquires specialized features of a myoblast. A myoblast is a mononucleate cell type that, by fusion with other myoblasts, gives rise to the myotubes that eventually develop into striated muscle fibers.

Identifier: GO:0045445
Synonyms: myoblast cell differentiation
Parent terms: is a cell differentiation; part of muscle structure development
Child terms with annotated genes: myoblast differentiation involved in skeletal muscle regeneration (1); myoblast fate commitment (3); myoblast development (3); cardiac muscle cell myoblast differentiation (9)
Aspect: biological process
Evidence codes: IDA direct assay; IEA electronic annotation; IMP mutant phenotype; ISS sequence or structural similarity; NAS non-traceable author statement

Genes annotated directly (12):
- IGF1 (insulin like growth factor 1): involved in, IDA PMID:17531227
- ITGB1 (integrin subunit beta 1): involved in, ISS
- MAML1 (mastermind like transcriptional coactivator 1): involved in, IEA
- MBNL1 (muscleblind like splicing regulator 1): involved in, ISS
- MAPK12 (mitogen-activated protein kinase 12): involved in, IDA PMID:8633070
- RB1 (RB transcriptional corepressor 1): involved in, IMP PMID:15541338
- PLEC (plectin): involved in, IEA
- JAG1 (jagged canonical Notch ligand 1): involved in, NAS PMID:10329626
- DDX17 (DEAD-box helicase 17): involved in, ISS; IEA
- HINFP (histone H4 transcription factor): involved in, IMP PMID:15541338
- PLEKHM3 (pleckstrin homology domain containing M3): involved in, ISS; IEA
- DDX5 (DEAD-box helicase 5): involved in, ISS

Further genes annotated to more specific terms (16):
EPAS1, GREM1, IFRD1, MEGF10, MYOCD, NOTCH1, NRG1, RBPJ, REST, SDC1, SOX15, SRF, TBX2, TBXT, TCF7L2, XIRP1
